Organism: Homo sapiens
Source: miEAA, miRBase Seed family mature

microRNAs (1):
hsa-miR-7849-3p

microRNA set: ACAAUUG
